microRNA set: ferrochelatase activity
Species: Homo sapiens
Database: miEAA, miRPathDB GO Molecular function mature

microRNAs (1):
hsa-miR-658
